Set: regulation of lymphocyte differentiation
Species: Homo sapiens
Database: Harmonizome dataset GO Biological Process Annotations 2015
Description: Any process that modulates the frequency, rate or extent of lymphocyte differentiation. (Gene Ontology, GO_0045619)
Link: http://amigo.geneontology.org/amigo/term/GO:0045619
Set type: biological process

Genes (121):
IFNA2, PRKCZ, NFKBID, BMP4, IL27, TGFBR2, ZAP70, FOXN1, IL36B, ZBTB1, CAMK4, SLC46A2, IL2, TNFSF4, TNFSF9, CD74, IKZF1, GLI2, IL12B, IL2RA, SFRP1, AXL, RORC, ID2, IRF1,
STAT5A, AP3B1, SYK, CD27, INHA, EGR3, NCKAP1L, CARD11, ADA, LCK, PGLYRP1, HMGB3, SOCS5, CD80, ITPKB, PPP2R3C, ZC3H8, NRARP, CD2, IFNL1, STAT5B, PCID2, CD86, SART1, PGLYRP3,
NDFIP1, HLA-DOA, PGLYRP4, PTPN2, XBP1, GLI3, JAK3, PGLYRP2, ATP11C, IHH, IL4, GATA3, FOXP3, IL12A, IL6, RARA, DTX1, PNP, IL7, FAS, FOXJ1, ZBTB16, GAS6, BAD, IL15,
IFNB1, CD46, PRELID1, HLA-G, IL23R, IL4R, RAG1, CARMIL2, CTLA4, RNF41, ADAM8, CYLD, RC3H1, ERBB2, IL12RB1, CCL19, CD83, RIPK2, INHBA, BCL6, SOX13, IKZF3, SASH3, HLX, PTPN6,
ZEB1, PRDM1, IL23A, FLT3, FBXO7, MYB, IL7R, TESPA1, AP3D1, CLPTM1, NFAM1, IRF4, FLT3LG, IL21, VNN1, SOD1, NKAP, SPINK5, BTK, SHH, IL36R
